microRNA set: estrogen biosynthetic process (GO:0006703)
Species: Mus musculus
Database: miEAA, GO Annotations indirect mature

microRNAs (8):
mmu-miR-125a-3p, mmu-miR-1955-5p, mmu-miR-298-5p, mmu-miR-325-3p, mmu-miR-503-5p, mmu-miR-664-3p, mmu-miR-709, mmu-miR-7b-5p
